Organism: Mus musculus
Source: Mouse Genome Informatics, Mammalian Phenotype annotations of single-gene genotypes

Genes whose perturbation gives this phenotype (2):
- Ren1 (renin 1 structural): Ren1<tm1Bjm>/Ren1<tm1Bjm> PMID:16895910; Ren1<tm1Afu>/Ren1<tm1Afu> PMID:10617578; Ren1<tm1Mgfs>/Ren1<tm1Mgfs> PMID:9218454
- Nr3c2 (nuclear receptor subfamily 3, group C, member 2): Nr3c2<tm1Gsc>/Nr3c2<tm1Gsc> PMID:9689096

Phenotype: abnormal macula densa morphology
any structural anomaly of the specialized group of densely packed epithelial cells marking the origin of the convoluted portion of the distal tubule of a nephron, in contact with the afferent arteriole of the renal corpuscle and contiguous with the juxtaglomerular cells; these cells are tall, thin and columnar, have prominent nuclei, and act as sensors of solute concentration and flow of tubular fluid
Identifier: MP:0011299
Parent terms: is a abnormal juxtaglomerular apparatus morphology; is a abnormal distal convoluted tubule morphology
